Organism: Rattus norvegicus
Source: Alliance of Genome Resources disease annotations
Evidence codes: IEA electronic annotation

Associated genes (1):
- Abcg5 (ATP binding cassette subfamily G member 5): implicated via orthology, IEA based on ABCG5 (Hsa)

Disease: sitosterolemia 2
A sitosterolemia that has material basis in homozygous or compound heterozygous mutation in the ABCG5 gene on chromosome 2p21.
Identifier: DOID:0060983
Synonyms: ABCG5-related condition; STSL2
Parent terms: is a sitosterolemia
